Organism: Homo sapiens
Source: Harmonizome dataset CTD Gene-Disease Associations
Set type: disease
Association: gene-disease associations by manual literature curation
Measurement: association by literature curation

Genes (85):
ABCG8, GNAS, CCK, HMGCR, TGFB1, ABCB11, ABCC4, VCAM1, FOS, TNF, PTGS2, DDIT3, NOS3, CASP3, CYP7A1, F2, CYP7B1, CCL2, IL1B, ALB, APOA1, ABCC3, APOE, PPARG, EGR1,
ABCB4, NR1H4, SULT2A1, IL6, TNFSF10, AGT, VEGFA, EGFR, APOB, BCL2L11, CFLAR, KRT8, UGT1A1, F7, DNAJC3, CXCL1, ATF4, NR1I2, ABCB1, NR3C1, FADS1, CAPN2, CYP8B1, ABCC2, PLG,
GSTT2, CASP8, KLF10, DPP4, NFKBIA, FGG, ABCG5, PON1, UGT1A3, THRSP, ENC1, HNF4A, NOS2, APOA4, BAX, MCL1, SREBF1, CEBPB, JUN, PPARA, SOD2, FASN, LPL, ADORA1, NR0B2,
NR1I3, HSD11B1, BCL2, CASP6, OTC, CASP9, NFKB1, SUCLG1, ARL6IP5, KRT18

Set: Gallstones
Solid crystalline precipitates in the BILIARY TRACT, usually formed in the GALLBLADDER, resulting in the condition of CHOLELITHIASIS. Gallstones, derived from the BILE, consist mainly of calcium, cholesterol, or bilirubin. (Experimental Factor Ontology, EFO_0004210)
Link: http://ctdbase.org/detail.go?type=disease&acc=MESH:D042882
